GO term: recombinational repair
Species: Mus musculus
Database: Gene Ontology annotations
Description: A DNA repair process that involves the exchange, reciprocal or nonreciprocal, of genetic material between the broken DNA molecule and a homologous DNA region.
Identifier: GO:0000725
Parent terms: is a DNA repair; is a DNA recombination
Child terms with annotated genes: double-strand break repair via homologous recombination (127); recombinational interstrand cross-link repair (2); mitochondrial double-strand break repair via homologous recombination (1)
Aspect: biological process
Evidence codes: IBA biological aspect of ancestor; IEA electronic annotation; ISO sequence orthology; ISS sequence or structural similarity; NAS non-traceable author statement

Genes annotated directly (5):
- Hrob (homologous recombination factor with OB-fold): involved in, IEA
- Rhno1 (RAD9-HUS1-RAD1 interacting nuclear orphan 1): involved in, IBA; ISO
- Xrcc5 (X-ray repair complementing 5): involved in, NAS PMID:9362500
- Xrcc6 (X-ray repair cross complementing 6): involved in, NAS PMID:9362500
- Zgrf1 (zinc finger, GRF-type containing 1): involved in, ISS; ISO

Complexes and other annotated entities (1):
- Ku70:Ku80 complex: involved in, NAS PMID:9362500

Further genes annotated to more specific terms (127):
- Mcm3 (minichromosome maintenance complex component 3)
- Rad51 (RAD51 recombinase)
- Nipbl (NIPBL cohesin loading factor)
- Nabp2 (nucleic acid binding protein 2)
- Gins2 (GINS complex subunit 2)
- Mus81 (MUS81 structure-specific endonuclease subunit)
- Sem1 (SEM1, 26S proteasome complex subunit)
- Mre11a (MRE11A homolog A, double strand break repair nuclease)
- Zmynd8 (zinc finger, MYND-type containing 8)
- Plk1 (polo like kinase 1)
- Ercc4 (excision repair cross-complementing rodent repair deficiency, complementation group 4)
- Pogz (pogo transposable element with ZNF domain)
- Rec8 (REC8 meiotic recombination protein)
- Brca1 (breast cancer 1, early onset)
- Rad51ap1 (RAD51 associated protein 1)
- H2ax (H2A.X variant histone)
- Topbp1 (topoisomerase (DNA) II binding protein 1)
- Cdc45 (cell division cycle 45)
- Recql4 (RecQ protein-like 4)
- Wrn (Werner syndrome RecQ like helicase)
- Dmc1 (DNA meiotic recombinase 1)
- Fbh1 (F-box DNA helicase 1)
- Rad51d (RAD51 paralog D)
- Kmt5a (lysine methyltransferase 5A)
- Mcm7 (minichromosome maintenance complex component 7)
- Smc5 (structural maintenance of chromosomes 5)
- Ino80 (INO80 complex subunit)
- Ap5z1 (adaptor-related protein complex 5, zeta 1 subunit)
- Rnf169 (ring finger protein 169)
- Psmd14 (proteasome (prosome, macropain) 26S subunit, non-ATPase, 14)
- Kdm4d (lysine (K)-specific demethylase 4D)
- Nabp1 (nucleic acid binding protein 1)
- Hells (helicase, lymphoid specific)
- Rnf126 (ring finger protein 126)
- Samhd1 (SAM domain and HD domain, 1)
- Nsmce2 (NSE2/MMS21 homolog, SMC5-SMC6 complex SUMO ligase)
- Pias1 (protein inhibitor of activated STAT 1)
- Mcm6 (minichromosome maintenance complex component 6)
- Mms22l (MMS22-like, DNA repair protein)
- Swsap1 (SWIM type zinc finger 7 associated protein 1)
- Aste1 (asteroid homolog 1)
- Rad50 (RAD50 double strand break repair protein)
- Ints3 (integrator complex subunit 3)
- Asf1a (anti-silencing function 1A histone chaperone)
- Ercc5 (excision repair cross-complementing rodent repair deficiency, complementation group 5)
- Mbtd1 (mbt domain containing 1)
- Yy1 (YY1 transcription factor)
- Tonsl (tonsoku-like, DNA repair protein)
- Spidr (scaffolding protein involved in DNA repair)
- Fancm (Fanconi anemia, complementation group M)
- Poln (DNA polymerase N)
- Peli1 (pellino 1)
- Dyrk1a (dual-specificity tyrosine phosphorylation regulated kinase 1a)
- Rmi2 (RecQ mediated genome instability 2)
- Sfr1 (SWI5 dependent recombination repair 1)
- Fancb (Fanconi anemia, complementation group B)
- Mcmdc2 (minichromosome maintenance domain containing 2)
- Mcm5 (minichromosome maintenance complex component 5)
- Mcm9 (minichromosome maintenance 9 homologous recombination repair factor)
- Slx4 (SLX4 structure-specific endonuclease subunit)
- Ufl1 (UFM1 specific ligase 1)
- Recql5 (RecQ protein-like 5)
- Gfi1 (growth factor independent 1 transcription repressor)
- Prkdc (protein kinase, DNA activated, catalytic polypeptide)
- Sfpq (splicing factor proline/glutamine rich (polypyrimidine tract binding protein associated))
- Gins4 (GINS complex subunit 4)
- Zswim7 (zinc finger SWIM-type containing 7)
- Smc6 (structural maintenance of chromosomes 6)
- Rmi1 (RecQ mediated genome instability 1)
- Nucks1 (nuclear casein kinase and cyclin-dependent kinase substrate 1)
- Brd9 (bromodomain containing 9)
- Rbbp8 (retinoblastoma binding protein 8, endonuclease)
- Rad54b (RAD54 homolog B (S. cerevisiae))
- Rad51c (RAD51 paralog C)
- Cdc7 (cell division cycle 7)
- Ube2n (ubiquitin-conjugating enzyme E2N)
- Recql (RecQ protein-like)
- Rnf138 (ring finger protein 138)
- Hus1 (HUS1 checkpoint clamp component)
- Helq (helicase, POLQ-like)
- Ap5s1 (adaptor-related protein 5 complex, sigma 1 subunit)
- Zfyve26 (zinc finger, FYVE domain containing 26)
- Htatsf1 (HIV TAT specific factor 1)
- Aunip (aurora kinase A and ninein interacting protein)
- Prmt1 (protein arginine N-methyltransferase 1)
- Slx1b (structure-specific endonuclease subunit SLX1B)
- Kat5 (K(lysine) acetyltransferase 5)
- Gen1 (GEN1, Holliday junction 5' flap endonuclease)
- Rfwd3 (ring finger and WD repeat domain 3)
- Rad21 (RAD21 cohesin complex component)
- Rpa3 (replication protein A3)
- Nsmce1 (NSE1 homolog, SMC5-SMC6 complex component)
- Blm (Bloom syndrome, RecQ like helicase)
- Ppp4c (protein phosphatase 4, catalytic subunit)
- Epc1 (enhancer of polycomb homolog 1)
- Rpa2 (replication protein A2)
- C1qbp (complement component 1, q subcomponent binding protein)
- Rad52 (RAD52 homolog, DNA repair protein)
- Crebbp (CREB binding protein)
- Rad54l (RAD54 like (S. cerevisiae))
- Mcm4 (minichromosome maintenance complex component 4)
- Ankle1 (ankyrin repeat and LEM domain containing 1)
- Hus1b (HUS1 checkpoint clamp component B)
- Xrcc2 (X-ray repair complementing 2)
- Rpa1 (replication protein A1)
- Inip (INTS3 and NABP interacting protein)
- Nbn (nibrin)
- Exd2 (exonuclease 3'-5' domain containing 2)
- Swi5 (SWI5 recombination repair homolog (yeast))
- Mcm2 (minichromosome maintenance complex component 2)
- Rev3l (REV3 like, DNA directed polymerase zeta catalytic subunit)
- Chd4 (chromodomain helicase DNA binding protein 4)
- Morf4l1 (mortality factor 4 like 1)
- Meiob (meiosis specific with OB domains)
- Xrcc3 (X-ray repair complementing 3)
- Fan1 (FANCD2/FANCI-associated nuclease 1)
- Rad21l (RAD21-like (S. pombe))
- Atm (ataxia telangiectasia mutated)
- Kash5 (KASH domain containing 5)
- Parp1 (poly (ADP-ribose) polymerase family, member 1)
- Top3a (topoisomerase (DNA) III alpha)
- Brca2 (breast cancer 2, early onset)
- Palb2 (partner and localizer of BRCA2)
- Mcm8 (minichromosome maintenance 8 homologous recombination repair factor)
- Rad51b (RAD51 paralog B)
- Poll (polymerase (DNA directed), lambda)
- Wdr48 (WD repeat domain 48)
